Organism: Xenopus laevis
Source: Alliance of Genome Resources disease annotations
Evidence codes: IEA electronic annotation

Associated genes (2):
- cic.L (capicua transcriptional repressor L homeolog): implicated via orthology, IEA based on CIC (Hsa)
- cic.S (capicua transcriptional repressor S homeolog): implicated via orthology, IEA based on CIC (Hsa)

Disease: autosomal dominant intellectual developmental disorder 45
An autosomal dominant intellectual developmental disorder that has material basis in heterozygous mutation in the CIC gene on chromosome 19q13.
Identifier: DOID:0080236
Synonyms: autosomal dominant mental retardation 45; CIC-RELATED CONDITION; INTELLECTUAL DISABILITY, AUTOSOMAL DOMINANT 45; MRD45
Parent terms: is a autosomal dominant intellectual developmental disorder
